Organism: Gallus gallus
Source: Gene Ontology annotations
Aspect: cellular component
Evidence codes: IEA electronic annotation

Genes annotated directly: part of, IEA (4):
THOC3 SARNP THOC7 THOC5

Further genes annotated to more specific terms (1):
NLRP1L

GO term: transcription export complex
The transcription export (TREX) complex couples transcription elongation by RNA polymerase II to mRNA export. The complex associates with the polymerase and travels with it along the length of the transcribed gene. TREX is composed of the THO transcription elongation complex as well as other proteins that couple THO to mRNA export proteins. The TREX complex is known to be found in a wide range of eukaryotes, including S. cerevisiae and metazoans.
Identifier: GO:0000346
Synonyms: TREX complex
Parent terms: is a nuclear protein-containing complex
Child terms with annotated genes: THO complex part of transcription export complex (4)
